Organism: Homo sapiens
Source: Enrichr library Rummagene transcription factors
Set type: gene sets mined from supplementary tables of open-access papers
Resource: https://rummagene.com/

Genes (672):
INSIG1, BSCL2, GHITM, CDKN1C, NR1D1, MAP3K10, MXRA7, RGL1, CSH2, EPS8L1, PMM1, ARPC5L, PKNOX1, SLC4A3, SNCG, PDE2A, GH1, RUSC1, EHBP1L1, ACOT2, SLC29A3, ATOSB, NR4A3, ENSA, VAPB,
UBXN6, SEC61A2, OPTN, DNAJB14, RASL11B, DNM3, JADE2, KCNJ4, WASF3, DKK3, ICOSLG, TENT5C, POLR2A, RASSF7, DPH1, PCNT, ATP6V0A1, NFATC1, DOP1A, TNNT1, RAB2A, FBXW4, ADCY9, SPIN1, LPIN2,
SRD5A1, TOMM34, JAG2, HSPA12A, CCDC85B, E2F1, APLP1, RAB40AL, GLRX2, GPR137, YWHAB, ZMIZ2, IL6ST, CIRBP, ABHD11, USP5, SLC6A15, DENND10, ABLIM3, PRKCD, PNPLA3, PARD6A, MAPK1, KCNC4, SLIT2,
ATP1A3, CHCHD7, R3HDM4, STAG3, CEP170B, PTPN3, SSX2IP, NECAB3, OAT, PALM, GPX4, CDK5, HCFC1, RYR1, PLEKHH3, RAB3GAP1, FOXRED2, PAK1, NRSN2, MADD, PITPNM1, GABARAPL3, ORAI2, SYTL2, PDE4DIP,
NDST2, SLC23A2, ABHD14A, STOM, CISD1, MBOAT7, MRAS, CSNK1G2, BLVRB, TFRC, PRKAR1B, MPP3, PPP4R4, PEX11B, CCDC9, CALM3, CHST1, ACACA, YPEL5, GUK1, TDRD7, HPCAL1, ILRUN, CYP26B1, POLR2I,
IGFBP6, PRNP, G6PD, PRKAG2, EOLA2, RAB3A, SLC8A2, RTN2, RASA3, OLFM1, PIN1, CDK5R1, DENND10P1, GLS, VAMP1, NAPA, RALB, RABGEF1, KCNB1, PITPNA, TBCD, TLE5, CLSTN3, NR2F6, SREBF1,
KIF3C, SLC50A1, PIP5K1C, PDPK1, CYP1B1, TCFL5, FBXL2, UBE2O, SPTBN4, MYBPC2, SPACA9, CSHL1, HCFC1R1, ZC3H12A, SLC41A3, ABR, STAU2, PPP3CB, VPS9D1, CSRNP2, RNF126, PTGES2, CELSR1, STXBP1, GPI,
RAB40A, TEX2, CACNB1, EOLA1, EFR3A, RAB40B, GPD1L, PDS5B, RHOBTB2, TMEM74B, TMEM41B, TMCC2, GABARAPL1, PDE4A, HEXIM1, TUFT1, MAPK3, SUMO3, RIMS3, LRPAP1, AP1S1, ADSS2, STARD7, BCAP31, SH3PXD2A,
BHLHE41, STUB1, CLSTN1, PTPA, DCXR, PRKACA, NHERF1, KCNMA1, AP3M2, DIP2C, FGFR3, HPCAL4, CYRIA, SH3GLB2, IRF2BP1, IDH3A, CDS1, SBNO2, SNED1, RALGPS1, ASPHD1, CCDC92, PPP3CA, RASIP1, CHST2,
DYNC1H1, KLF5, DBP, TFAP2C, GRINA, PIP4K2C, SNN, MTMR9, PHF7, CPNE7, RPS6KA2, ITPKA, DUSP8, TRAF3, RAB40C, TNS2, PCYT2, PLXND1, PNKP, MAN2A2, MRPL41, GRPEL1, NDRG3, PRKN, ADAM23,
FGF12, EFNA5, DEXI, NEFH, CRELD1, UPF2, PPP1R3D, PPM1H, NQO2, KLC2, SEZ6L2, RAB3B, ACBD4, PER3, DHRS11, FDFT1, TRAPPC2L, TCF25, CAMTA1, EIF3K, TEF, PACRG, MTARC2, RABIF, RABEP2,
NPTN, CATSPERG, MARK4, EFHD1, NR1H2, CSH1, USP49, SKI, PDGFA, GNA11, PIP4K2B, TMEM222, SLC25A28, CD83, INPP5A, SIRT3, FKBP8, MAP1S, PNMA1, CEP68, PACS2, LSS, LARGE1, NLK, JUND,
CAMTA2, NRN1, CDC16, BRF1, S100A13, DGLUCY, ACTR1B, AGPAT2, KIAA0930, TBCC, MAPK11, EGLN2, COX6A1, SREBF2, MICAL2, DNM1, B4GALT6, KIF3A, STMN1, CTBP1, HTT, CDC42BPB, RUNDC3A, WFS1, KCNJ2,
NR1D2, CUTA, GNAO1, CRAT, ATG9A, CARMIL1, YPEL1, MAP1B, CLCN6, CARM1, RMDN3, CISH, RXRA, NISCH, GNG7, CACNA1G, DEPTOR, NR4A1, LPIN1, RABGGTA, PIERCE1, DIDO1, OXR1, CEMIP, CBFA2T2,
ANKRD27, CYB5R1, MYL6B, LRP8, FXYD7, PIAS1, TOX4, TBCB, SNTA1, LUZP1, CELSR3, COX5B, MAP4K1, BAD, BAIAP2, LLGL1, HRAS, SARAF, PAIP2B, NMRK1, PCDH9, ZFAND1, DLG3, ADAM11, CBX6,
USP25, CYP46A1, AACS, DIPK1A, AP3B2, PITRM1, ZCCHC2, ABHD8, OSBPL3, USP14, RAB4B, HDGFL3, MYLK, MPRIP, MARK2, PGP, ATP8A1, PC, APC, NDEL1, SPATA2L, PGAP3, GRB2, ACSL3, CBX2,
LFNG, PLPPR2, CRIP2, SYP, PDP1, LPCAT4, LLGL2, SYNGR3, OSTF1, TM2D3, OCEL1, NT5M, ATP6V0C, ATMIN, ERBB4, KIFBP, ZFYVE21, BAG1, DLX2, SLC12A5, UBE2M, DPYSL2, TOLLIP, TBC1D13, FKBP3,
BAP1, MCFD2, TSC1, ARPC4, CTNNBIP1, CSTPP1, CBX7, HLF, NECTIN3, EFHD2, TMEFF1, EMX1, DYNC1I1, SLC2A1, ATP5MJ, PDXK, MYO9A, PTGDS, ARHGEF3, NFKBIE, WBP2, IFT140, AVPI1, MAN1C1, PTPN4,
CAMKK2, LRRC8E, UNKL, QDPR, USP11, ARID3B, NR2C2, NT5DC3, IZUMO4, BET1L, RNH1, EEIG1, PLEKHO2, CREM, WNT10B, SEC14L5, FKBP4, MEF2C, PLPP2, MAPK6, U2AF2, GAB4, IP6K1, IFT54, NDUFB8,
OPN3, DYRK1A, ABCB9, ATP8B3, EFNA3, PJA2, HDAC11, TERF2IP, SRPK2, C2CD2L, ALDH6A1, TUBA4A, BIN1, PPP1R26, LY6E, EPB41L1, KLHDC3, HMOX2, RGS20, DENND3, B9D1, LHX2, IKBKG, ALDH1A3, CLMN,
ASPSCR1, MNT, CRISPLD2, MAN2B2, ADRA2A, CLTB, TPCN1, IDH3G, INPP4A, ICAM5, EEF1A2, BRD3, HECTD4, CAPNS1, TBC1D17, CREBL2, MAPRE3, RASA1, ACSF2, PYGB, PAOX, MICALL2, CAMK2G, BBLN, PLK2,
MAP2K1, CYLD, PPP1R13B, TESK1, CCND3, AGAP1, GNG3, LAGE3, C2CD2, PRKAR2B, PPA1, ATP9A, SDC4, EZH1, PARP6, ZNF580, DMC1, PISD, VPS13A, HABP4, MTCH1, CA11, DDA1, RAN, RUBCN,
UNC119, ANXA11, RFK, HMCES, RAB11FIP2, MMS19, IQSEC1, ATP6V1B2, ARFGAP2, ULK1, MAN1A1, NSMF, LIMCH1, DNAJB2, REEP2, PNPLA2, OSBPL2, RAPGEF3, MOAP1, RASGRP2, CERT1, ERMAP, EFNB2, SLC17A7, YARS1,
NACC2, SCN1B, PER1, CYB561, TMEM53, SYNJ1, SGSM2, RAB11FIP5, MAST3, GSTM2, EPS15L1, EPS15, RAB11B, BDNF, CRYZL1, GNAZ, AMPD2, DPF1, ABHD17A, DNAJC28, GIT1, HECW1, LHX6, RHEB, MAP3K9,
MOXD1, SLC17A5, GH2, DYNC1LI1, FTH1, SMYD2, PLEKHF1, UNC13B, UNC13A, UBE2Z, BCL2L2, PATJ, SPATS2, ENPP2, MMD, AP2A2, ELMO2, CSRP1, GFOD1, FKBP2, DOT1L, PRR13, GOLGA3, GDPD5, KIF5A,
CYRIB, PANK2, MZF1, KREMEN2, CAMSAP1, MSANTD3-TMEFF1, ABCA2, KHK, FXYD1, RIC8A, SIX5, ETS2, SETD3, SOD1, CNNM4, PRKCE, GAB2, AP2M1, CPEB1, PCYOX1L, KLHL26, SLC30A1, KIF16B, FOSB, PDHX,
ACOT7, ZCWPW1, CHST15, PDPK2P, CAMK2N1, ROGDI, BBC3, MAP4K2, SEMA3F, SLC25A22, PDHA1, ISCU, SNAPC2, SLC30A3, UBE2Q1, AGTPBP1, ACOT1, TUBB4B, RNF187, PEA15, FN3KRP, DUSP22

Set: PMC3435504-msb201237-s2.xls-Supp Table 4a-SP1 SP1
Study: PMC3435504
